Organism: Drosophila melanogaster
Source: Gene Ontology annotations
Aspect: biological process
Evidence codes: IBA biological aspect of ancestor; IDA direct assay

Genes annotated directly (2):
- slmb (supernumerary limbs): involved in, IBA
- REG (Proteasome regulator gamma): involved in, IDA PMID:11027688; IBA

Further genes annotated to more specific terms (70):
- abo (abnormal oocyte)
- Apc2 (Adenomatous polyposis coli 2)
- ari-1 (ariadne 1)
- Axn (Axin)
- CG12147 (uncharacterized protein)
- CG13605 (uncharacterized protein)
- CG14105 (uncharacterized protein)
- CG2577 (uncharacterized protein)
- CG30496 (uncharacterized protein)
- CG31855 (uncharacterized protein)
- CG4497 (uncharacterized protein)
- CG8209 (uncharacterized protein)
- CG8405 (uncharacterized protein)
- CG9962 (uncharacterized protein)
- CkIalpha (Casein kinase Ialpha)
- CkIIalpha (casein kinase IIalpha)
- cort (cortex)
- crb (crumbs)
- CSN4 (COP9 signalosome subunit 4)
- CSN5 (COP9 signalosome subunit 5)
- Cul1 (Cullin 1)
- Cul2 (Cullin 2)
- dco (discs overgrown)
- Dlish (Dachs ligand with SH3s)
- ebi (ebi)
- eIF3h (eukaryotic translation initiation factor 3 subunit h)
- eIF4A (eukaryotic translation initiation factor 4A)
- EloB (Elongin B)
- EloC (Elongin C)
- ex (expanded)
- fzr (fizzy-related)
- fzr2 (fizzy-related 2)
- fzy (fizzy)
- hpRNA:CR32205 (hairpin RNA:CR32205)
- hpRNA:CR33940 (hairpin RNA:CR33940)
- Kcmf1 (Potassium channel modulatory factor 1)
- lncRNA:Vinr (VSR interacting RNA)
- mir-306 (mir-306 stem loop)
- mir-79 (mir-79 stem loop)
- mTor (mechanistic Target of rapamycin)
- muskelin (muskelin)
- phyl (phyllopod)
- PI31 (Proteasome inhibitor 31 kDa)
- Pka-C1 (Protein kinase, cAMP-dependent, catalytic subunit 1)
- poe (purity of essence)
- Pomp (pomp)
- RanBPM (Ran-binding protein M)
- Rnf146 (Ring finger protein 146)
- Roc1a (Regulator of cullins 1a)
- scny (scrawny)
- sgg (shaggy)
- sina (seven in absentia)
- SkpA (SKP1-related A)
- Sou (Souji)
- STUB1 (STIP1 homology and U-box containing protein 1)
- Svip (small VCP interacting protein)
- TER94 (Transitional endoplasmic reticulum 94)
- Tnks (tankyrase)
- trbl (tribbles)
- Ubc6 (Ubiquitin conjugating enzyme 6)
- UbcE2H (Ubiquitin conjugating enzyme E2H)
- Ufd1 (Ubiquitin fusion-degradation 1-like)
- Ufd4 (Ubiquitin fusion-degradation 4-like)
- Usp14 (Ubiquitin specific protease 14)
- Usp2 (Ubiquitin specific protease 2)
- Usp47 (Ubiquitin specific protease 47)
- Usp5 (Ubiquitin specific protease 5)
- Vhl (von Hippel-Lindau)
- wds (will die slowly)
- Xbp1 (X box binding protein-1)

GO term: regulation of proteasomal protein catabolic process
Any process that modulates the rate, frequency, or extent of the chemical reactions and pathways resulting in the breakdown of a protein or peptide by hydrolysis of its peptide bonds that is mediated by the proteasome.
Identifier: GO:0061136
Parent terms: is a regulation of protein catabolic process
Regulates: regulates proteasomal protein catabolic process
Child terms with annotated genes: regulation of proteasomal ubiquitin-dependent protein catabolic process (62); negative regulation of proteasomal protein catabolic process (17); positive regulation of proteasomal protein catabolic process (54); regulation of ERAD pathway (4)
